Organism: Drosophila melanogaster
Source: TransmiR v3, literature

Regulated microRNAs, direction not stated (1):
- dme-mir-276a: PMID 21333734

Transcription factor: dl (dorsal)
